# Feeding difficulties

Organism: Homo sapiens
Source: DisGeNET, all sources
Class: Finding

Score 0.3 or more (18):
PPP2CA PIGP ZMIZ1 FCSK CDK8 ATN1 GOT2 MN1 POLR2A RARS1 SMARCD1 UGP2 SLC5A6 MSL3 RNF13 ZNF292 TRAPPC4 KAT8

Score 0.1 to 0.3 (455):
AARS1, ACADL, ACADVL, ACTA1, ACTB, ACTG1, ANK1, AQP2, ASCL1, ASNS, RERE, ATP5F1D, ATP6V1A, ATP6V1E1, ATRX, KIF1A, AVPR2, DST, CA12, CACNA1A, CACNA1B, CAMK2B, CDC6, CFL2, CHN1,
CHRNA1, CHRNB1, CHRND, CHRNE, CLCN4, CLTC, COL7A1, COL13A1, COX7B, CSNK2A1, NKX2-5, CTBP1, CYP11A1, CYP11B1, CYP11B2, DCX, DHCR24, DHFR, DLD, DNM1, DYRK1A, EDN1, EDN3, EEF1A2, EPRS1,
EXT2, BPTF, FBN1, FGF12, FOXG1, FOXE1, FLG, MTOR, FUT8, GABRB2, GABRG2, GALT, GATA6, GBA1, GDNF, GFPT1, GLE1, GNAI3, GNB1, GRIA4, GRIN1, GRIN2D, HADHA, HBB, HCCS,
HTT, HIVEP2, HNRNPH2, HNRNPK, HPCA, HOXB1, HSD3B2, IDUA, INHBA, STT3A, ITPA, KCNA2, KCNB1, KCNQ2, KIF5A, KRAS, KRT5, KRT14, LAMA3, LAMB3, LAMC2, LHX1, LIFR, LMNA, LRP4,
MDH2, MEF2C, MIPEP, KMT2A, NR3C2, ALDH6A1, MOCS2, MTM1, MT-ND1, MT-ND2, MT-ND3, MMUT, MYH7, MYH8, MYO9A, NDUFA1, NDUFA6, NEB, NDUFB3, NDUFB9, NDUFB10, NDUFS1, NDUFS2, NDUFS3, NDUFV1,
NDUFS4, NDUFS6, NDUFS8, NDUFV2, NPHP1, NTRK2, OPA1, ORC1, ORC4, PBX1, SLC26A4, PEX1, PEX13, PEX14, PLCB4, PLOD1, PMM2, EXOSC9, POLA1, POLE, POU1F1, PPP3CA, PRKD1, PROP1, PSAP,
PSMD12, PSPH, PTCH1, PURA, ABCD4, ALDH18A1, RAP1A, RAP1B, RAPSN, DPF2, RET, RIT1, RPS28, RYR1, ATXN7, SCN3A, SCN4A, SCN8A, SLC1A2, SLC6A3, SLC16A1, SLC18A3, SLC25A1, SMARCA4, SMARCB1,
SMARCE1, SNRPB, SON, SOS1, SOX5, SSR4, STXBP1, ABCC8, VAMP1, SYT1, MAP3K7, TBCD, TCF4, HNF1B, TCF20, TH, THRA, THRB, NKX2-1, TPM2, TPM3, TRHR, TSHB, TSHR, UBTF,
KDM6A, WFS1, YY1, YWHAG, ZNF148, PAX8, BRPF1, AIMP2, KAT6A, NUP214, LHX3, KMT2D, AP3B2, USP9X, SMC1A, LAGE3, ARID1A, TRRAP, CDC45, PLA2G6, PPM1D, PEX3, CDK13, DCHS1, SUCLG1,
DPM2, HESX1, SYNGAP1, SYNJ1, ST3GAL5, AP1S2, PHOX2B, AP3D1, SLC7A7, PIGQ, LARGE1, RAB11B, CRLF1, TRIP4, ZNHIT3, EFTUD2, PLAA, NRXN1, MED17, PMPCB, PREPL, SEMA3E, KMT2B, EIF4A3, KIAA0586,
MED12, MAMLD1, FARSB, DNM1L, SLC25A15, COQ7, GPHN, STAG1, KLHL41, WARS2, RNASEH2A, POMT1, MTHFS, CTCF, FARS2, KDM5B, CPLX1, SRCAP, TLK2, LIAS, POLR3A, MRPL3, POLG2, EXOSC8, PUF60,
CNKSR2, TRAK1, DHX30, KDM1A, POGZ, VPS13A, AGTPBP1, BICD2, SATB2, RPGRIP1L, CLASP1, SZT2, ADNP, KAT6B, CLCF1, ATP6V0A2, ORC6, MTO1, TXN2, COG4, NDUFAF3, SH2B1, PARS2, NECAP1, AUTS2,
TCTN3, PHGDH, FBXL4, HIBCH, CYFIP2, NFU1, NDUFAF4, ANKRD11, SNX10, GMPPB, GMPPA, POMT2, SLC25A24, RRM2B, EXOSC3, GMNN, SEPSECS, NDUFAF1, TRAPPC12, IER3IP1, RLIM, GLRX5, TIMMDC1, WAC, MBTPS2,
POMP, ACTL6B, HIKESHI, UFC1, UFM1, OTUD6B, WWOX, TMCO1, NDUFB11, MAGEL2, AHI1, QRICH1, NCAPG2, MKS1, TRMT10C, SARS2, RMND1, PNPO, SETD5, ATAD3A, TRPV6, FOXRED1, CHD7, PEX26, PACS1,
CCDC88A, TMEM126B, ASH1L, KMT2E, ZC4H2, KLHL7, NSMCE3, LMOD3, INPP5E, CCDC47, COQ9, PDSS2, LYRM4, SELENON, GATAD2B, TBC1D24, ZSWIM6, SPTBN4, SLC25A19, TRAPPC11, PIEZO2, MCCC2, IFIH1, IRF2BPL, ARV1,
BCL11B, TMEM237, MRPS34, ALG12, NDUFAF5, FKRP, CARS2, RNASEH2B, FAT4, NARS2, SNIP1, EHMT1, CSPP1, UBA5, DHDDS, NAA15, NUBPL, WDR26, FLAD1, TSEN2, ASXL3, CLPB, TRIM8, CDT1, ISCA1,
POMK, TRAF7, MYPN, GTPBP3, LINGO1, SERAC1, PIGY, SHANK3, GFM1, LHX4, UBE3B, HS6ST2, RFT1, NDUFAF2, COG7, STRADA, MARS2, FOXP2, PIGS, CEP41, TP53RK, NACC1, FOXP4, NUS1, ANTXR2,
MICOS13, NDUFA11, TANGO2, GSC, SIK1, CEP120, NAGS, AFG2A, ASXL1, IBA57, STT3B, BRAT1, RNASEH1, STAC3, NALCN, CHAMP1, SLC13A5, CAVIN1, UNC80, CCDST, NEXMIF, HCN1, NDUFS7, NHLRC2, LIPT2,
MYMK, KBTBD13, ALG11, UQCC3, RNU4ATAC

UMLS: C0232466
